Organism: Homo sapiens
Source: Harmonizome dataset DisGeNET Gene-Disease Associations
Set type: disease
Association: gene-disease associations curated from genetic association studies
Measurement: genetic association by data aggregation from genome-wide association and other genetic association studies

Genes (10):
- MST1 (macrophage stimulating 1)
- HBA1 (hemoglobin subunit alpha 1)
- LMLN (leishmanolysin like peptidase)
- ATAD1 (ATPase family AAA domain containing 1)
- UGT1A1 (UDP glucuronosyltransferase family 1 member A1)
- PMCH (pro-melanin concentrating hormone)
- TMPRSS13 (transmembrane serine protease 13)
- HBA2 (hemoglobin subunit alpha 2)
- EPB42 (erythrocyte membrane protein band 4.2)
- MSMB (microseminoprotein beta)

Set: Alpha Trait Thalassemia
Link: https://www.disgenet.org/browser/0/1/0/C0472762
